extracellular matrix organization
Canis lupus familiaris, Gene Ontology annotations

A process that is carried out at the cellular level which results in the assembly, arrangement of constituent parts, or disassembly of an extracellular matrix.

Identifier: GO:0030198
Synonyms: extracellular matrix organisation
Parent terms: is a extracellular structure organization; is a external encapsulating structure organization
Child terms with annotated genes: extracellular matrix disassembly (12); collagen fibril organization (30); glomerular basement membrane development (8); extracellular matrix constituent secretion (1); basement membrane organization (16); extracellular matrix assembly (22); biofilm matrix organization (1)
Aspect: biological process
Evidence codes: IBA biological aspect of ancestor; IEA electronic annotation

Genes annotated directly: involved in, IEA (29):
ABI3BP, ADAMTS15, ADAMTS17, ADAMTS18, ADAMTS3, ADAMTSL1, ADAMTSL5, COL1A2, COL22A1, COL28A1, COL4A6, COL5A1, COL5A2, COL9A2, DMP1, LOC119876866, MANSC4, MATN3, MMP12, NID1, PAPLN, POSTN, PXDN, SH3GL3, SMOC1,
SMOC2, TGM2, THSD4, VIT

Genes annotated directly: involved in, IBA; IEA (40):
ADAMTSL4, MIA, NDNF, MMP1, MMP9, CCDC80, GFOD2, MMP21, MMP8, MMP7, MMP3, MMP13, ADAMTS8, SPINT1, IBSP, MMP2, MMP28, COL9A1, MMP27, RECK, MMP14, MMP19, COL4A2, TGFBI, MMP16,
MMP11, MMP20, MMP24, COL17A1, MMP17, MMP26, COL4A5, ECM2, MMP15, HPSE2, COL15A1, COL8A2, MMP23, COL16A1, MMP25

Genes annotated directly: involved in, IBA (19):
- A0A8I3NDT6
- COL10A1 (collagen type X alpha 1 chain)
- COL13A1 (collagen type XIII alpha 1 chain)
- COL14A1 (collagen type XIV alpha 1 chain)
- COL18A1 (collagen type XVIII alpha 1 chain)
- COL19A1 (collagen type XIX alpha 1 chain)
- COL23A1 (collagen type XXIII alpha 1 chain)
- COL24A1 (collagen type XXIV alpha 1 chain)
- COL27A1 (collagen type XXVII alpha 1 chain)
- COL4A1 (collagen type IV alpha 1 chain)
- COL4A3 (collagen type IV alpha 3 chain)
- COL6A2 (collagen type VI alpha 2 chain)
- COL6A5 (collagen type VI alpha 5 chain)
- COL6A6 (collagen type VI alpha 6 chain)
- COL8A1 (collagen type VIII alpha 1 chain)
- COL9A3 (collagen type IX alpha 3 chain)
- LOC610614 (collagen alpha-4(VI) chain-like)
- MARCO (macrophage receptor with collagenous structure)
- OTOL1 (otolin 1)

Genes annotated directly: involved in, IEA; IBA (16):
ADAMTS1, ADAMTS10, ADAMTS12, ADAMTS13, ADAMTS14, ADAMTS16, ADAMTS19, ADAMTS2, ADAMTS20, ADAMTS4, ADAMTS5, ADAMTS6, ADAMTS7, ADAMTS9, ADAMTSL2, FBLN1

Further genes annotated to more specific terms (63):
CCBE1, COL1A1, COL3A1, COL4A4, COL5A3, COMP, CRTAP, CTSG, CTSS, DAG1, DDR2, DPT, EFEMP2, ELN, EMILIN1, EXOC8, FBLN5, FBN1, FERMT1, FLRT2, GPM6B, GREM1, HAS1, HAS2, HAS3,
HMCN1, ITGB1, KIF9, KLK4, LAMB1, LAMB2, LAMB3, LAMB4, LAMC1, LOX, LOXL1, LOXL2, LOXL3, LOXL4, MFAP4, MYH11, MYO1E, NOXO1, NPHS1, NTN4, OPTC, P3H4, P4HA1, PHLDB1, PHLDB2,
PLOD2, PRICKLE1, QSOX1, QSOX2, SCARA3, SERPINF2, SERPINH1, SH3PXD2B, SULF1, SULF2, TGFB1, TGFB2, WT1
